Mesoderm, Esophagus
Mus musculus, CellMarker 2.0

Cell Ontology: CL:0000222
Papers: Single cell transcriptomics identifies a signaling network coordinating endoderm and mesoderm diversification during foregut organogenesis. Nature communications 2020 (PMID 32855417)
Tissue: Esophagus
Condition: normal

Marker genes (3):
- Nkx6-1 (NK6 homeobox 1): experiment (PMID 32855417)
- Sfrp2 (secreted frizzled-related protein 2): experiment (PMID 32855417)
- Wnt4 (WNT family member 4): experiment (PMID 32855417)
